# CLOCK (clock circadian regulator)

Organism: Homo sapiens
Source: ChEA3 tissue library, cervix
Content: genes co-expressed with the factor in samples of this tissue

Co-expressed genes (300):
ATP13A3, RASA1, GUF1, SLC26A2, CTSC, SOCS4, ARHGAP29, FRYL, SPCS3, REST, FLRT2, PALS1, PTBP3, TMED8, HMGA2, RNF43, CNTNAP3B, GPR180, TMTC3, MYO1B, MCC, ITGA6, ELAVL2, ARL4C, CTCFL,
SH3YL1, NAA30, RASA2, ZNF542P, ZNF148, XDH, DICER1, INPP4B, KIF3A, TRAPPC6B, TBL1XR1, UGCG, KCNQ5, LAMA3, GPAT2, G2E3, ZNF732, ARSJ, GALNT14, STRN3, MBOAT2, QRFPR, GSTCD, PCNX4, GJB2,
OVOL2, DCBLD2, GSK3B, RSPO4, CDH3, IGF2BP2, STEAP1B, ITCH, CDC50B, NETO1, BNC1, PRNP, DCUN1D1, ACTBL2, UBA6, PHYHIPL, ESX1, GABRA5, PTHLH, APCDD1L, G3BP1, RIPPLY2, EMB, ATP11B, OTUD4,
FLRT3, NKX1-2, AJAP1, KDF1, FBXL21P, NAA15, JAG1, STON2, CTSV, FGF5, B3GNT5, RPSAP52, ATL3, RAB38, ZNF878, GYG1P1, CLDN12, PPP1R14C, TBX18, LAMC2, THBS1, PAFAH1B2, RPS26P4, TGFA, TEX10,
ANKRD20A10P, ZNF518B, BNIP3P17, NKX2-4, EXOC5, VEZT, AC087762.1, GINS1, TRNP1, COL17A1, MATN3, EFR3A, NIPAL1, RPL7AP28, ZBED2, FST, GNB4, SORCS3, RP1-121G13.3, PCDHAC1, ARB2BP, OR2W3, CD2AP, LRRC8C, ASIC2,
MOB3B, TNIK, EVA1A, ALDH1A3, ARHGAP5, ABCE1, KRT19P1, SERPINB7, IL1RAP, SLITRK6, GALNT3, COL22A1, ADGRF4, VSTM2L, BEX1, BCRP4, STEAP1, PPM1A, C18orf54, RTTN, AC008522.1, ASCC3, CDHR1, NRCAM, BTBD7,
CNTNAP3P2, EFNB2, PAPOLA, RPL41P2, CAMK2N1, DOCK9, TOPORS, CYGB, KATNAL1, SERPINB2, SUPT16HP1, RBM46, WDFY1, OPA1, HTR1B, MYH16, LPAR3, NCKAP1, RP11-402P6.12, CENPE, ASAP2, TP63, CDS1, S100A14, CNTNAP3,
QKI, BLOC1S5-TXNDC5, FKTN, PNLIPRP3, KLHL8, MAP3K9, PRORP, DCAF17, RPL36AP15, WIF1, RAP1GDS1, CAV2, STYX, MMP1, PSPC1P2, SSR3, ALS2, LL0XNC01-221F2.2, FERMT1, HYCC1, EIF5A2, AFAP1L2, ACER3, SDR42E1, KHSRPP1,
XIAP, TFPI2, MRPL30P1, C1orf116, PRR18, FGFBP1, PSMC1P9, CST6, BMAL2, MTSS1, FAM3C, SMAD5, RP11-478C6.6, GCNT1, BEX2, ANXA8, YWHAZ, CTC-454I21.3, ABHD13, MAGEE1, CUL2, NPBWR1, PCYT1A, ETS1, ZNF721,
HMGA1P1, CGB8, FAM135A, FAM3C2P, CAV1, PFN2, SRC, NAA50, GYG1P3, F3, LIG4, CAMSAP2, DUX4L34, FDX1P1, EMP1, ZNF658B, FHOD3, ZNF658, RAB22A, BMP2K, CIP2A, CPNE4, OSTF1P1, PTPN20, ALCAM,
ZNF260, RASAL2, DBF4, RP11-420K14.3, GJC1, EPCAM, SLC2A9, PLPPR5, REEP3, LHX1, RP11-478C6.5, LUZP1, KRT6A, CARNMT1, ARL6, GSTP1, MRGPRX3, CCND2, PTPRZ1, CRYBG1, SH2D5, AC079776.4, RLIG1, GRIP1, IGFBPL1,
VGLL3, SIKE1, HSPE1P3, AD000091.3, INSYN2B, LNPEP, EDARADD, BMS1P13, STK24P1, RP11-1070B7.2, MARCHF7, ACTR3, RP11-107F6.4, ELOVL4, C14orf39, SEC14L2, ARMC10P1, RBM27, HMGN2P31, XIRP2, PCNPP3, PAK2, ITGB6, SERPINB5, SEC24B
